# MP_ABNORMAL_INTESTINAL_EPITHELIUM_MORPHOLOGY

Organism: Mus musculus
Source: MSigDB 2026.2.Mm, Mammalian Phenotype Ontology

any structural anomaly of the cellular avascular layer of the digestive tube passing from the stomach to the anus

Members (76):
- Ndst4 (N-deacetylase/N-sulfotransferase (heparin glucosaminyl) 4)
- Tgfb1 (transforming growth factor, beta 1)
- Lypd8 (LY6/PLAUR domain containing 8)
- Elf3 (E74-like factor 3)
- Lepr (leptin receptor)
- Pik3cd (phosphatidylinositol-4,5-bisphosphate 3-kinase catalytic subunit delta)
- Ttll3 (tubulin tyrosine ligase-like family, member 3)
- Gimap5 (GTPase, IMAP family member 5)
- Smtn (smoothelin)
- Ccne1 (cyclin E1)
- Tcf7l2 (transcription factor 7 like 2, T cell specific, HMG box)
- Rnf186 (ring finger protein 186)
- Arhgap17 (Rho GTPase activating protein 17)
- Retnlb (resistin like beta)
- Ush1c (USH1 protein network component harmonin)
- Mad2l2 (MAD2 mitotic arrest deficient-like 2)
- Prkdc (protein kinase, DNA activated, catalytic polypeptide)
- Nkx2-3 (NK2 homeobox 3)
- Runx1t1 (RUNX1 translocation partner 1)
- Aida (axin interactor, dorsalization associated)
- Abcb1a (ATP-binding cassette, sub-family B member 1A)
- Klf4 (Kruppel-like transcription factor 4 (gut))
- Esr2 (estrogen receptor 2 (beta))
- Ap1m2 (adaptor protein complex AP-1, mu 2 subunit)
- Anxa1 (annexin A1)
- Epcam (epithelial cell adhesion molecule)
- Il4ra (interleukin 4 receptor, alpha)
- Inava (innate immunity activator)
- B4galt1 (UDP-Gal:betaGlcNAc beta 1,4- galactosyltransferase, polypeptide 1)
- Pglyrp1 (peptidoglycan recognition protein 1)
- Ezr (ezrin)
- Ighm (immunoglobulin heavy constant mu)
- Rag2 (recombination activating gene 2)
- Fam3d (FAM3 metabolism regulating signaling molecule D)
- Enpp7 (ectonucleotide pyrophosphatase/phosphodiesterase 7)
- Htr2a (5-hydroxytryptamine (serotonin) receptor 2A)
- Pot1a (protection of telomeres 1A)
- E2f4 (E2F transcription factor 4)
- Pls1 (plastin 1 (I-isoform))
- Foxl1 (forkhead box L1)
- Pou2af2 (POU domain, class 2, associating factor 2)
- Agr2 (anterior gradient 2)
- Cyld (CYLD lysine 63 deubiquitinase)
- Cgnl1 (cingulin-like 1)
- Myd88 (myeloid differentiation primary response gene 88)
- Trp73 (transformation related protein 73)
- Mycn (Mycn proto-oncogene, bHLH transcription factor)
- Cldn15 (claudin 15)
- Lep (leptin)
- Vdr (vitamin D (1,25-dihydroxyvitamin D3) receptor)
- Atp5if1 (ATP synthase inhibitory factor subunit 1)
- Ten1 (TEN1 telomerase capping complex subunit)
- Tmigd1 (transmembrane and immunoglobulin domain containing 1)
- Pglyrp4 (peptidoglycan recognition protein 4)
- Krt8 (keratin 8)
- Lama5 (laminin, alpha 5)
- Il2 (interleukin 2)
- Myo5b (myosin VB)
- Tm6sf2 (transmembrane 6 superfamily member 2)
- Il10 (interleukin 10)
- Cbfa2t2 (CBFA2/RUNX1 translocation partner 2)
- Tlr2 (toll-like receptor 2)
- Pitpna (phosphatidylinositol transfer protein, alpha)
- Nherf1 (NHERF family PDZ scaffold protein 1)
- Atp8a2 (ATPase, aminophospholipid transporter-like, class I, type 8A, member 2)
- Muc2 (mucin 2)
- Mir10b (microRNA 10b)
- Tff3 (trefoil factor 3, intestinal)
- Ep300 (E1A binding protein p300)
- Usp22 (ubiquitin specific peptidase 22)
- Thra (thyroid hormone receptor alpha)
- Pglyrp2 (peptidoglycan recognition protein 2)
- Map3k14 (mitogen-activated protein kinase kinase kinase 14)
- Sav1 (salvador family WW domain containing 1)
- Pglyrp3 (peptidoglycan recognition protein 3)
- Fgf10 (fibroblast growth factor 10)

Exact source: MP:0000488
